response to histamine
Homo sapiens, Harmonizome dataset GO Biological Process Annotations 2025

Any process that results in a change in state or activity of a cell or an organism (in terms of movement, secretion, enzyme production, gene expression, etc.) as a result of a histamine stimulus. Histamine, the biogenic amine 2-(1H-imidazol-4-yl)ethanamine, is involved in local immune responses as well as regulating physiological function in the gut and acting as a neurotransmitter. (Gene Ontology, GO_0034776)

Link: http://amigo.geneontology.org/amigo/term/GO:0034776
Set type: biological process
Association: gene-biological process associations from curated gene annotations
Measurement: association by literature curation

Genes (10):
CRACR2A, DHX34, GABRB1, GABRB2, DRD3, DRD4, DIAPH1, DRD2, GABRB3, GABRG2
